CCDC177 (Homo sapiens): relations recorded in MSigDB transcription factor motif sets

CCDC177 has its expression controlled by AHR; CEBPA; GTF3A; HMX1; ITGAL; KLF12; MTF1; MYOD1; MYOG; PAX4; REPIN1; RUNX2; SP1; TFAP4; TFCP2; VDR.